GO term: negative regulation of peptidyl-lysine crotonylation
Species: Rattus norvegicus
Database: Gene Ontology annotations
Description: Any process that stops or reduces the rate of crotonylation of a lysine residue in a protein.
Identifier: GO:0120094
Parent terms: is a negative regulation of protein modification process; is a regulation of peptidyl-lysine crotonylation
Regulates: negatively regulates peptidyl-lysine crotonylation
Aspect: biological process
Evidence codes: ISS sequence or structural similarity

Genes annotated directly (1):
- Cdyl (chromodomain Y-like): involved in, ISS
